Set: HS695T
Species: Homo sapiens
Database: Harmonizome dataset CCLE Cell Line Gene Expression Profiles
Description: disease: amelanotic melanoma (skin primary) (Cell Line Ontology, CLO_0004053)
Set type: cell line
Association: gene-cell line associations by differential expression of gene across cell lines
Measurement: gene expression by microarray

High expression (335):
NPPC, MAGEA8, TMEM121, NFATC2, CADM3, PASD1, SYTL5, NES, DAP, P2RX6, KBTBD2, ACKR1, NPAS2, ITGA9, WWP2, MAGEC2, UBN1, ART3, REM1, ANKH, LOXL3, AFAP1L1, ITGB5, MEGF10, H1-9P,
FAM20A, APMAP, DNASE1L1, OBSL1, SLC26A2, PYROXD2, NPTX2, TMX4, OLIG2, CA6, ITGA10, PLXNB3, RPL10, MBLAC1, SLC25A31, CAMP, CTNNBIP1, CSGALNACT1, DNAH9, DEFB124, PLA2G7, ASTN1, SERTAD4-AS1, ROPN1L, KIRREL1,
CHPF, SERPINA5, F8, SUFU, ZCWPW1, LOXL4, NUBP1, ATP6AP1, GLI3, CMTM5, PDK2, PCDHB11, LOC100505727, SSR4P1, DOCK4, SLC37A3, ABHD2, TMEM185A, NOTCH4, SNRPB2, CD99L2, KRT86, ST3GAL5, LMNA, HEXB,
PRSS33, KREMEN1, SEMA4F, PLD5, CDKN2B, BCAP29, C7orf25, TRIOBP, CLDND2, KASH5, CYREN, TRPV2, TENT5D, OR10A3, PRR7, PIRT, LOC100286925, TGFA, AQP1, NRCAM, ZNF689, PRELP, GNAS, CADM4, CSPG4,
SFRP1, CPXM2, B3GNT7, VAPB, MDFI, ARMCX5-GPRASP2, SRGAP2, FZD9, LOC727924, PLOD3, PDLIM4, GRM8, MIMS2, TFAP2C, GAS7, ST8SIA5, MOSMO, SLCO4A1, NAGA, SHC1, OR4N4, PCDHB15, DSCR8, THEM4, LINC00308,
SPRY4, SYNM, CLEC3A, MRPS6, SNX1, SPATA13, EDA2R, GFRA2, MEPCE, SLC4A3, ORAI1, DDX56, SLC22A17, ACADVL, MMP16, CHSY1, TMED4, INHA, EHD3, GNAS-AS1, VPS41, PRMT2, RCAN1, SCRN1, PRPF6,
GDNF, THSD4, KLF14, FXYD5, LAMB1, FER1L6-AS1, LINC00323, H2AP, POPDC1-AS1, PLCD4, FXYD7, C1QTNF2, LRRC4B, GSN, LOC728819, KIAA1210, EMD, OLIG1, GLMP, ITFG1, IFT56, RNF14, SORCS1, KCNN4, ATRAID,
NGFR, CBX7, TMPRSS5, ST3GAL4, TCTN1, SLC20A1, LAMA4, MGLL, TMED9, BPIFB1, GNPTG, ADAMTS17, TP53I13, RTTN, C9orf50, WWTR1, CSRP1, JAM3, CA5B, SLC10A3, TMEM229B, ACP6, RNF125, ARGLU1-DT, ADH4,
PCDHB5, TF, PAX3, MECP2, NAA11, ITM2C, ZC3H7A, STX16, GALNT2, SLC14A1, SUSD5, BTD, RHBDD2, UBE2Z, COPS6, PPP4R1L, HTR5A, TMEM131, CYP27C1, MCAM, ITIH6, NUDCD3, HPS5, ULK2, SNTB2,
AP4M1, COA1, ELMO2, ZNF800, DNTTIP1, BFSP1, DHRS2, TXNDC15, SERTAD4, MBTPS1, C1QTNF1, FNDC10, ROPN1, CTLA4, OARD1, MOG, PLA2G5, FAM3A, ZNF582, SNX24, P3H3, FKBP10, CMC4, ZSWIM7, MRGPRX3,
CRELD1, SULF2, CNTD1, ZNF436, SNF8, ARAP3, CYP21A2, RELL1, SLC5A3, ACAN, VGF, LOC646268, C10orf90, IQGAP3, S100B, CCDC83, SEC14L2, LYZL6, ZNF366, CEMIP, CA5A, SALL1, SH3TC2, DEFB123, LOC93432,
FASTK, CALHM4, CDH13, SHROOM2, NTM, ZC3H11D, FBXO7, LMF2, SAGE1, MPG, CALU, ITIH5, BCAP31, LOC100128993, EOLA2, GALNT11, CYB5R3, TTYH1, COLGALT1, CENPBD1P, FZD1, HOXB13, SFXN3, RHBDF1, PLAT,
ZP1, BHLHE23, ZNF365, LYPD1, TSPAN4, ANKRD54, C17orf100, UFSP1, PRAC2, ARFRP1, HOXB7, METTL27, SDC2, TPTE, TNS2, CPN1, SLC35B1, FIS1, SUPT4H1, CCDC102A, SLC26A4, RGR, AGAP3, POFUT2, IGSF3,
TMEM116, INPP5F, HIVEP3, ADARB1, HBP1, PDZD7, PRAME, IL37, ZNHIT1, PXDN

Low expression (239):
TBC1D29P, EGOT, AKNA, PILRA, SOX1, PARG, KLK14, SPMIP5, GOLGA4, ATP6V1G3, ING5, OR3A3, MS4A6E, ZDHHC22, FBRSL1, AGO3, KAAG1, MSL1, ANGPTL3, RXFP3, MAS1L, MTERF4, SERBP1, SFRP4, SCAI,
GAD2, ATG4B, AKR1A1, CEP128, SNAPC4, ATXN8OS, CHORDC1, UPF3B, IFT54, DISC1, CLRN1-AS1, B3GAT1-DT, CHRNA2, DIS3L2, TRARG1, UTS2, DCAF5, SIPA1L3, MYBPH, WDSUB1, EIF4E2, TJP3, ZNF280D, FBXL8, ADAM21,
ISOC1, IL17F, BPIFB4, LDHAL6A, ROS1, QRSL1, GIGYF2, NKRF, GPC5, LOC100286922, NPEPPS, CFAP97D1, FBLN2, ATP1A1-AS1, AKR1D1, UBR3, NDUFA10, CAND1, MROH2A, PUS7L, KLF1, RBM12B, CDK12, PCP4, MKNK2,
TCP11, KRTAP2-2, BCLAF3, CMAHP, RABL6, OLA1, FLJ21369, PPM1A, ZC3H15, CELF1, ZNF770, SLC71A1, INIP, VEPH1, IL19, HAL, NEK9, RBM39, FER1L5, GREP1, IZUMO2, CTR9, TUBE1, TIAL1, PRELID3A,
METAP1, SNX11, SGCZ, CDO1, NHLH2, CSNK1G1, BAZ1A, TMEM41B, PPP1R7, ARTN, TRMT10A, PHKA2, YARS2, SRGAP3-AS2, LOC100506470, NAA15, NAT8, TRPV3, LARP1B, PPA1, TIMM23, LOC728730, EIF2S3, ASB1, PCDHGA10,
NAPSA, WDR75, TRIM33, DKFZp451B082, DNHD1, ABCC13, KRT1, PGLYRP4, SPICE1, VPS13A, THAP4, EPS15, VEZT, ORC4, WIPF3, GPR15LG, ALDH1L1, TRAK1, HSH2D, LOC100631378, SPINK6, WDR44, RPL5, LIN7C, ETNK1,
HEATR4, DNAAF2, GPIHBP1, TAS2R13, MRPS35, LINC02078, OMA1, USP15, SPANXA2-OT1, ANKUB1, D2HGDH, FMO6P, MTF1, CALML3, FAM167A-AS1, CCDC85C, CP, MRPS15, ANKRD40CL, CSRNP3, ACOT12, UBE2DNL, LOC729164, KATNBL1, HDLBP,
NAA30, NANOS2, MS4A5, HNRNPF, PPP1R12A, ACOD1, GPR62, SYT8, RUFY3, ZAR1, LINC02877, ADHFE1, CFAP107, ZNF248, FLJ35816, PCNX3, SPON1, FNDC8, EIF3M, SLC71A2, DRC11, FUBP1, PAQR3, MAP3K20-AS1, POLR2J4,
AUH, SUMO4, SUDS3, DCUN1D5, MIER1, MMP26, SMR3A, CRYGN, OTOS, CEPT1, TUBA8, SEH1L, BLTP3A, KYAT3, ZBTB11, IPPK, UPP2, LOC100129034, KLB, LPCAT4, C10orf71, TMEFF2, CYB5R4, HJV, PRPF39,
ACER1, ABCA9, BPIFC, RIPPLY2, H4C4, ABCA7, PIP4K2A, TMEM31, MED17, COPS9, ACTR6, LY6G6F, PPP6C, BTBD16
